Gene list: endosomal transport (GO:0016197)
Species: Danio rerio
Database: FishEnrichr library GO Biological Process 2018
Set type: genes annotated to a Gene Ontology biological process

Genes (51):
- chmp7 (charged multivesicular body protein 7)
- vps26b (VPS26, retromer complex component B)
- sys1 (SYS1 golgi trafficking protein)
- vps52 (VPS52 subunit of GARP complex)
- ap5b1 (adaptor related protein complex 5 subunit beta 1)
- rab6ba (RAB6B, member RAS oncogene family a)
- washc1 (WASH complex subunit 1)
- washc4 (WASH complex subunit 4)
- rab11fip3 (RAB11 family interacting protein 3 (class II))
- vps29 (VPS29 retromer complex component)
- zgc:100918 (zgc:100918)
- vps26bl (vacuolar protein sorting 26 homolog B, like)
- vps51 (VPS51 subunit of GARP complex)
- dennd1a (DENN domain containing 1A)
- als2a (alsin Rho guanine nucleotide exchange factor ALS2 a)
- heatr5a (HEAT repeat containing 5a)
- caly (calcyon neuron specific vesicular protein)
- rab6bb (RAB6B, member RAS oncogene family b)
- stx6 (syntaxin 6)
- heatr5b (HEAT repeat containing 5B)
- arl4cb (ARF like GTPase 4Cb)
- snx17 (sorting nexin 17)
- dennd1b (DENN domain containing 1B)
- vps26a (VPS26, retromer complex component A)
- snx27b (sorting nexin 27b)
- gosr2 (golgi SNAP receptor complex member 2)
- erbin (erbb2 interacting protein)
- rab7b (RAB7b, member RAS oncogene family)
- vps18 (VPS18 core subunit of CORVET and HOPS complexes)
- rab7a (RAB7a, member RAS oncogene family)
- wdr91 (WD repeat domain 91)
- si:dkey-16l2
- chmp2a (charged multivesicular body protein 2A)
- vti1a (vesicle transport through interaction with t-SNAREs 1A)
- rilp (Rab interacting lysosomal protein)
- chmp3 (charged multivesicular body protein 3)
- zfyve16 (zinc finger, FYVE domain containing 16)
- dop1a (DOP1 leucine zipper like protein A)
- wdr81 (WD repeat domain 81)
- vti1b (vesicle transport through interaction with t-SNAREs 1B)
- arl4ca (ARF like GTPase 4Ca)
- vps54 (VPS54 subunit of GARP complex)
- vps35 (VPS35 retromer complex component)
- stx10 (syntaxin 10)
- clec16a (C-type lectin domain containing 16A)
- becn1 (beclin 1, autophagy related)
- vps53 (VPS53 subunit of GARP complex)
- vamp7 (vesicle associated membrane protein 7)
- rab41 (RAB41, member RAS oncogene family)
- clstn1 (calsyntenin 1)
- snx27a (sorting nexin 27a)
